Organism: Mus musculus
Source: Gene Ontology annotations
Aspect: biological process
Evidence codes: IBA biological aspect of ancestor; IDA direct assay; IEA electronic annotation; IGI genetic interaction; IMP mutant phenotype; ISO sequence orthology; ISS sequence or structural similarity

Genes annotated directly (14):
- Abcc1 (ATP-binding cassette, sub-family C member 1): acts upstream of or within, IDA (occurs in cerebral cortex) PMID:21881209; IMP (occurs in cerebral cortex) PMID:21881209; IGI with Mme PMID:25991605
- Ace (angiotensin I converting enzyme): involved in, IEA; ISO
- Apeh (acylpeptide hydrolase): involved in, IEA; ISO
- Bace1 (beta-site APP cleaving enzyme 1): acts upstream of or within, IDA (has input App) PMID:25592972 | involved in, ISS; IBA; ISO; IEA
- Bace2 (beta-site APP-cleaving enzyme 2): involved in, IBA
- Becn1 (beclin 1, autophagy related): acts upstream of or within, IMP PMID:18497889
- Ide (insulin degrading enzyme): involved in, ISS; IBA; ISO
- Mgat3 (mannoside acetylglucosaminyltransferase 3): acts upstream of or within, IMP PMID:25592972
- Mme (membrane metallo endopeptidase): acts upstream of or within, IDA PMID:12074840; IGI with Abcc1 PMID:25991605 | involved in, IEA
- Ncstn (nicastrin): acts upstream of or within, IMP PMID:17913918
- Psen1 (presenilin 1): acts upstream of or within, IMP PMID:12684521
- Psen2 (presenilin 2): acts upstream of or within, IDA PMID:10846187; IMP PMID:12684521
- Rps23rg1 (ribosomal protein S23, retrogene 1): acts upstream of or within, IDA PMID:19914182
- Unc13a (unc-13 homolog A): acts upstream of or within, IMP PMID:15123597

Further genes annotated to more specific terms (13):
Sorl1 Abca7 Psenen Lrp4 Lrp1 Aph1a Cd36 Trem2 Apoa1 Ldlr Aph1b Adam10 Aph1c

GO term: amyloid-beta metabolic process
The chemical reactions and pathways involving amyloid-beta, a glycoprotein associated with Alzheimer's disease, and its precursor, amyloid precursor protein (APP).
Identifier: GO:0050435
Synonyms: amyloid-beta metabolism; beta-amyloid metabolic process; beta-amyloid metabolism
Parent terms: is a metabolic process
Child terms with annotated genes: amyloid-beta formation (12); amyloid-beta clearance by cellular catabolic process (8)
